# external sensory organ

Organism: Drosophila melanogaster
Source: FlyEnrichr library Anatomy GeneRIF Predicted zscore
Set type: genes predicted for the term from their co-expression with genes already linked to it

Genes (11):
- shg (shotgun)
- ed (echinoid)
- Inx2 (Innexin 2)
- drl (derailed)
- gukh (GUK-holder)
- AGO1 (Argonaute-1)
- N (Notch)
- fz (frizzled)
- hbs (hibris)
- numb (numb)
- Wnt5 (Wnt oncogene analog 5)
